# dendritic cell homeostasis

Organism: Canis lupus familiaris
Source: Gene Ontology annotations
Aspect: biological process
Evidence codes: IEA electronic annotation

The process of regulating the proliferation and elimination of dendritic cells such that the total number of dendritic cells within a whole or part of an organism is stable over time in the absence of an outside stimulus.

Genes annotated directly (1):
- GPR183 (G protein-coupled receptor 183): involved in, IEA

Identifier: GO:0036145
Parent terms: is a leukocyte homeostasis
